Relations of Homo sapiens KCNJ18 in curated interaction databases, through Pathway Commons

KCNJ18 interacts with DLG1 (IntAct) [PMID 29144123, 30126976]; EMD (IntAct/BioGRID) [PMID 32296183]; KCNJ2 (IntAct/BioGRID) [PMID 32296183, 32541000]; KCNJ5 (BioGRID) [PMID 33961781].